GO term: meiotic spindle pole body organization
Species: Schizosaccharomyces pombe
Database: Gene Ontology annotations
Description: A process that is carried out at the cellular level which results in the assembly, arrangement of constituent parts, or disassembly of the meiotic spindle pole body.
Identifier: GO:1990395
Parent terms: is a spindle pole body organization; is a meiotic cell cycle process; part of meiotic spindle organization
Aspect: biological process
Evidence codes: IMP mutant phenotype

Genes annotated directly (2):
- cdc31 (centrin): involved in, IMP PMID:22438582
- plo1 (Polo kinase Plo1): involved in, IMP PMID:22438582
